Organism: Homo sapiens
Source: GenCC gene-disease validity submissions

Genes (1):
- KIF4A (kinesin family member 4A): limited (x-linked, Ambry Genetics); moderate (x-linked, Illumina) PMID:7929562 PMID:10747093; limited (unknown, Labcorp Genetics (formerly Invitae)) PMID:24812067 PMID:29302074; limited (x-linked, G2P) PMID:24812067; 1 more

Disease: intellectual developmental disorder, X-linked 100
Identifier: MONDO:0010488
